GO term: malate metabolic process
Species: Candida albicans SC5314
Database: Gene Ontology annotations
Description: The chemical reactions and pathways involving malate, the anion of hydroxybutanedioic acid, a chiral hydroxydicarboxylic acid. The (+) enantiomer is an important intermediate in metabolism as a component of both the TCA cycle and the glyoxylate cycle.
Identifier: GO:0006108
Synonyms: malate metabolism
Parent terms: is a dicarboxylic acid metabolic process
Aspect: biological process
Evidence codes: IBA biological aspect of ancestor; IEA electronic annotation

Genes annotated directly (2):
- FUM11 (fumarase): involved in, IBA
- FUM12 (Fum12p): involved in, IBA

Genes annotated directly: acts upstream of or within, IEA (4):
MAE1, MDH1, MDH1-1, MDH1-3
